Set: immunoreceptor
Species: Homo sapiens
Database: Harmonizome dataset GeneRIF Biological Term Annotations
Set type: biological term
Association: gene-biological term associations from literature-supported statements describing functions of genes
Measurement: association by literature curation

Genes (29):
- CD22 (CD22 molecule)
- CD247 (CD247 molecule)
- CD33 (CD33 molecule)
- CD5 (CD5 molecule)
- CEACAM1 (CEA cell adhesion molecule 1)
- CEACAM3 (CEA cell adhesion molecule 3)
- CRP (C-reactive protein)
- FCGR2A (Fc gamma receptor IIa)
- FCGR3A (Fc gamma receptor IIIa)
- HCRTR1 (hypocretin receptor 1)
- IFNA1 (interferon alpha 1)
- INPPL1 (inositol polyphosphate phosphatase like 1)
- ITGA2B (integrin subunit alpha 2b)
- ITGB3 (integrin subunit beta 3)
- KIR2DL5A (killer cell immunoglobulin like receptor, two Ig domains and long cytoplasmic tail 5A)
- KLRC1 (killer cell lectin like receptor C1)
- KLRD1 (killer cell lectin like receptor D1)
- KLRK1 (killer cell lectin like receptor K1)
- LAT (linker for activation of T cells)
- LAT2 (linker for activation of T cells family member 2)
- PECAM1 (platelet and endothelial cell adhesion molecule 1)
- PTPN11 (protein tyrosine phosphatase non-receptor type 11)
- SH2D1A (SH2 domain containing 1A)
- SOCS3 (suppressor of cytokine signaling 3)
- SYK (spleen associated tyrosine kinase)
- TIGIT (T cell immunoreceptor with Ig and ITIM domains)
- TRA (T cell receptor alpha locus)
- TRB (T cell receptor beta locus)
- TREML1 (triggering receptor expressed on myeloid cells like 1)
